GO term: establishment of centrosome localization
Species: Xenopus tropicalis
Database: Gene Ontology annotations
Description: The directed movement of the centrosome to a specific location.
Identifier: GO:0051660
Synonyms: centrosome positioning; establishment of centrosome localisation
Parent terms: is a centrosome localization; is a establishment of localization in cell; is a establishment of organelle localization
Aspect: biological process
Evidence codes: IBA biological aspect of ancestor

Genes annotated directly (1):
- cep83 (centrosomal protein 83kDa): involved in, IBA
